Gene list: GRACILE syndrome
Species: Homo sapiens
Database: Enrichr library Rare Diseases AutoRIF Gene Lists
Set type: genes associated with a disease
Resource: https://amp.pharm.mssm.edu/geneshot/

Genes (13):
- TFR2 (transferrin receptor 2)
- HAMP (hepcidin antimicrobial peptide)
- SUCLG1 (succinate-CoA ligase GDP/ADP-forming subunit alpha)
- MPV17 (mitochondrial inner membrane protein MPV17)
- DGUOK (deoxyguanosine kinase)
- MFN2 (mitofusin 2)
- HEPH (hephaestin)
- HFE (homeostatic iron regulator)
- ABCB6 (ATP binding cassette subfamily B member 6 (LAN blood group))
- TWNK (twinkle mtDNA helicase)
- TRMU (tRNA mitochondrial 2-thiouridylase)
- BCS1L (BCS1 ubiquinol-cytochrome c reductase complex chaperone)
- REN (renin)
